GO term: carboxylesterase activity
Species: Aspergillus nidulans FGSC A4
Database: Gene Ontology annotations
Description: Catalysis of the reaction: a carboxylic ester + H2O = a carboxylate + an alcohol + H+.
Identifier: GO:0106435
Parent terms: is a carboxylic ester hydrolase activity
Aspect: molecular function
Evidence codes: IBA biological aspect of ancestor; IEA electronic annotation

Genes annotated directly: enables, IEA (16):
ANIA_04473, ANIA_06148, ANIA_06383, ANIA_10908, ANIA_08900, ANIA_05944, ANIA_01433, ANIA_06389, ANIA_09130, ANIA_05016, ANIA_05321, ANIA_07948, ANIA_04155, ANIA_05608, ANIA_01294, ANIA_07407

Genes annotated directly: enables, IBA (7):
- ANIA_08314 (uncharacterized protein)
- ANIA_06464 (uncharacterized protein)
- ANIA_09260 (putative esterase)
- ANIA_07158 (SGNH/GDSL hydrolase family protein)
- ANIA_04573 (SGNH/GDSL hydrolase family protein)
- ANIA_09213 (uncharacterized protein)
- cut4
